# CCCCCAU

Organism: Gallus gallus
Source: miEAA, miRBase Seed family mature

microRNAs (1):
gga-miR-12266-5p
